abolished DNA-3'-diphospho-5'-guanosine diphosphatase activity
Schizosaccharomyces pombe, PomBase single-locus phenotype annotations

A molecular function phenotype in which DNA-3'-diphospho-5'-guanosine diphosphatase activity is absent.

Identifier: FYPO:0006311
Synonyms: DNA-3'-diphospho-5'-guanosine diphosphatase activity abolished
Parent terms: is a abolished catalytic activity; is a abnormal DNA-3'-diphospho-5'-guanosine diphosphatase activity

Genes whose perturbation gives this phenotype (1):
- hnt3 (aprataxin-like protein): hnt3-H147A (amino_acid_mutation, Not assayed or wild type, Enzyme assay data) PMID:26007660
